# autosomal recessive distal hereditary motor neuronopathy 9

Organism: Rattus norvegicus
Source: Alliance of Genome Resources disease annotations
Evidence codes: IEA electronic annotation

An autosomal recessive distal hereditary motor neuronopathy characterized by juvenile onset of distal muscle weakness and atrophy, resulting in gait difficulties and that has material basis in homozygous or compound heterozygous mutation in the COQ7 gene on chromosome 16p12.

Associated genes (1):
- Coq7 (coenzyme Q7, hydroxylase): implicated via orthology, IEA based on COQ7 (Hsa)

Identifier: DOID:0081428
Synonyms: distal hereditary motor neuropathy, autosomal recessive 9; HMNR9
Parent terms: is a autosomal recessive distal hereditary motor neuronopathy
